Gene set: MAP kinase kinase kinase activity (GO:0004709)
Species: Caenorhabditis elegans
Database: WormEnrichr library GO Molecular Function GeneRIF Predicted zscore
Set type: genes predicted for the term from their co-expression with genes already linked to it

Genes (200):
nlr-1, adm-2, bam-2, unc-36, unc-79, F10E7.9, zfp-1, camt-1, nca-2, mca-3, ztf-17, abts-3, bug-1, K02A6.3, unc-94, unc-14, C34B4.2, unc-2, lst-6, lin-59, sup-37, bris-1, K05F1.6, spv-1, cla-1,
egl-8, Y50D7A.8, unc-73, T12A7.2, rbf-1, nhr-3, dip-2, egl-44, kin-1, skn-1, nep-11, F21D12.3, phkb-1, T28B11.1, ser-3, mak-1, Y54G2A.26, unc-80, unc-13, par-1, pde-2, F46G10.2, nhl-2, rpi-2, unc-103,
miz-1, exc-7, unc-10, let-526, unc-53, fmil-1, unc-11, F28E10.1, jph-1, C34F6.10, sipa-1, tpa-1, nhr-88, xbx-5, F32B5.7, egl-4, tax-6, marc-5, aex-3, F33G12.6, dop-5, exc-5, trk-1, hipr-1, mlk-1,
csnk-1, plx-2, gpcp-1, mig-39, mpz-1, dgk-5, egl-27, F28C1.3, Y43F8C.3, daf-5, kcc-2, rgs-6, plx-1, wdfy-3, Y57G11C.18, pef-1, frm-3, akap-1, egl-10, hlh-30, pdfr-1, tol-1, max-1, vhp-1, magi-1,
unc-44, gon-2, unc-49, dep-1, dnbp-1, pitp-1, jip-1, pkc-1, twk-2, egl-30, hif-1, egl-19, dkf-2, rabx-5, frm-7, dgk-3, pde-4, kpc-1, lin-14, DH11.5, K10C3.4, sma-9, vab-1, T04C9.1, tent-5,
unc-70, toe-4, nhr-4, pac-1, ckr-2, din-1, ilcr-1, ret-1, ncr-1, zfh-2, C33E10.4, dyn-1, gpr-158, ptp-3, daf-4, inx-10, Y71G10AR.4, syx-2, zoo-1, syd-1, tom-1, C24A8.6, dmsr-1, F07C6.4, jac-1,
grk-1, slo-1, F32B5.6, gbb-1, mnk-1, gfrl-1, B0198.3, olrn-1, M02E1.1, mdt-15, gpb-1, cpna-5, hda-4, npr-14, W06H8.6, nkb-1, F26F12.3, T28D6.4, Y64G10A.7, nrx-1, ncl-1, R04E5.8, plc-1, R06C1.6, fbxl-1,
nhr-1, smp-1, jnk-1, ZC443.3, ckk-1, mml-1, kin-29, T13H5.1, qui-1, unc-16, let-756, madd-2, K09F5.6, pde-6, ptp-1, tub-2, daf-19, rbc-1, mig-38, mef-2, daf-2, lpin-1, atf-7, unc-26, klp-4
